Transcription factor: PLSCR1 (phospholipid scramblase 1)
Species: Homo sapiens
Database: ChEA3 tissue library, upper GI
Content: genes co-expressed with the factor in samples of this tissue

Co-expressed genes (300):
RP11-395C3.1 EVI2A RP11-490G8.1 RP11-419L20.2 RP5-836E8.1 TACR3 RP11-1029M24.1 ANP32E TBC1D3F IL18RAP L34079.2 CTD-2509G16.1 RP11-56H7.2 LARP7P3 CTD-2027I19.2 RP11-777B9.1 RP11-470B22.1 KRT18P25 CTD-3233P19.7 KRT8P40 FAR1P1 HNRNPH1P1 ATP5MC1P7 SRPK2P1 GCGR
AC074117.13 AC008171.1 RPL39L RPSAP1 CEACAM4 RPS6P22 RP11-232L2.1 RP11-278J20.2 KRT18P29 RP11-131K17.1 FZD2 IFI16 HNRNPA1P42 EMP3 MZT1 RP11-491H9.3 CCNA2 POP5 RPL21P103 FIRRM RP11-75A9.3 NCF1C HMGN2 RP11-122G18.9 BAG2
NPM1P51 SUB1P1 SETP11 HSPD1P1 LY86 HSPD1P10 RP11-129H15.4 NLRC4 RPLP2 RP11-157L10.1 CCL3L3 OR7E106P RP11-2G17.1 HSPB2-C11orf52 RPL27AP8 P2RY6 SNRNP40 RP11-449H3.3 BSND HAMP OSER1 DCN CLEC10A RPL23AP71 C1orf162
RP11-259F16.3 KRT10 CDC23 CPVL TRH FTL FABP2 HLA-DPB1 TMEM98 FTH1 AC002310.13 RP11-776K3.1 SLC52A3 ANP32B H3C4 RPLP1 PRSS2 BIN2 SETP3 ILF2 RP11-259P15.1 RP11-648O15.1 RPL7AP12 IFI6 WBP4
TYMS MDFIC MRPS35 CENPH ISCA2 RP1-89D4.1 HMGB1 ATP1A4 SERPINB9 SLC20A1 LUM NSMCE1 RP11-298I3.5 PYROXD1 RP11-796G6.1 ANKRD61 NUSAP1 CENPE LMO4 CBX4 CCL3L1 PMAIP1 GTPBP8 AC107983.4 SIGLEC12
CDK4 NUF2 HSPB2 CD70 CXorf38 RHOG CD14 XXBAC-B33L19.15 ZNF18 HMGN1 BANF2 TMSB15A HBEGF CYTIP CCDC68 DCAF7 RP11-673C5.1 CCL3 RPL27 LSM8 RP11-717K11.2 CCDC74A RPS29 RPS12 NLRP3
HLA-DMB CCNH SLC25A19 GPX8 CD86 EEF1DP7 SEMA3D BCKDK CD248 UBA52 RPL34P18 PSMB4 RPL7P24 ALG8 AC004824.1 AC004824.2 TFCP2 JAML TMEM230 ELOCP22 LIMD2 RP3-417G15.1 FKBP14 RAB34 CASP16P
SPNS3 ANAPC10P1 THEMIS2 SCNM1 PDCL3 DGUOK ZNF230 CDC42EP2 FZD1 CLN6 SRSF3 BATF3 FES TPT1 GTSE1 HAAO ANXA5 CTD-2583A14.10 KLF2 TEX30 RP11-613M10.9 H4C3 MSC DEPDC1B RPA2
ACP1 ZNF257 LAPTM5 P4HA1 UBB LILRB3 LGALS1 DSTNP2 CREM TRIP4 TGFBI GLIPR1 RP1-292B18.1 LYL1 RP11-686D22.7 GGNBP1 RP11-366M4.2 METTL21EP INKA1 UBE2F HNRNPA1P37 SLC2A3 SEC11A SLITRK6 CMTM3
MDK ZSCAN9 PILRA OST4 PTN RSL24D1 CCN1 ERLEC1 MAMSTR RP11-297B17.2 HCST DSN1 HJURP PDHX TCEA1 LY96 GPX7 GTF2A2 EIF4EBP1 TIFA LSM3 TMEM14B POLR1F HLA-DMA CCDC124
HGF AC012065.5 RP11-348H3.2 RP1-130G2.1 PKIB MXD3 AMDHD2 TCF21 RPL30 RP1-296G17.3 DET1 STRA13 ORMDL2 GTPBP10 RPL23AP15 EIF3G FANCI TSPAN32 PTGS2 CHCHD2P3 CCDC152 RNPC3 RP11-15B17.2 ASS1P2 HNRNPA1
MAPK1IP1L MTRF1LP1 NFIB PMS2P1 TUBBP9 C9orf78 DNAJA1 RP11-1036F1.1 PARVG TRMT112P6 IGFLR1 RRP15 BMS1P16 PROC RP3-522P13.2 SLC2A14 TIMP1 RP11-613M5.2 SMARCAL1 ARL17B HMGB1P5 PTPN12 CKS1B SNAI2 ELOB
